GO term: RNA polymerase III type 1 promoter sequence-specific DNA binding
Species: Dictyostelium discoideum
Database: Gene Ontology annotations
Description: Binding to a sequence of DNA that is a part of a type 1 promoter that controls transcription by RNA polymerase III. Type 1 promoters are found in 5S rRNA genes, downstream of the transcription start site within the sequence of the mature RNA, and require TFIIIA for recognition.
Identifier: GO:0001002
Parent terms: is a RNA polymerase III cis-regulatory region sequence-specific DNA binding; is a 5S rDNA binding
Aspect: molecular function
Evidence codes: IBA biological aspect of ancestor

Genes annotated directly (1):
- DDB_G0279565 (hypothetical protein): contributes to, IBA
